Organism: Mus musculus
Source: miEAA, miRPathDB GO Biological process mature

microRNAs (2):
- mmu-miR-142a-5p
- mmu-miR-186-5p

microRNA set: regulation of dendrite morphogenesis
